Urokinase-type plasminogen activator (PLAU)
Therapeutic Target Database, successful target

Gene: PLAU
Synonyms: UPA; U-plasminogen activator
Class: Peptidase
EC number: EC 3.4.21.73
Function: Specifically cleaves the zymogen plasminogen to form the active enzyme plasmin.

Drugs by highest clinical status
Approved: Pro-urokinase (modulator); Urokinase (modulator)
Phase 4: PAI-1 (inhibitor)
Phase 3: Amediplase (activator)
Phase 2: Upamostat (inhibitor); Saruplase (activator)
Phase 1/2: HTU-PA (activator)
Clinical trial: PMID18163548C4 (inhibitor); UK-356202 (inhibitor)
Discontinued in Phase 2: PAI-2 (inhibitor)
Discontinued in Phase 1/2: WX-UK1 (inhibitor)
Terminated: B-428 (inhibitor)
Investigative: UPA-targeted oncolytic Sendai virus (inhibitor); CRA_10655 (inhibitor); 5-Methylsulfanyl-thiophene-2-carboxamidine (inhibitor); ATN-658 (activator); (2R)-1-(2,6-dimethylphenoxy)propan-2-amine (inhibitor); B-623 (modulator); 4-chloro-1-guanidino-7-isoquinolinesulphonamide (inhibitor); 2-Amino-5-Hydroxy-Benzimidazole (inhibitor); 6-(N-Phenylcarbamyl)-2-Naphthalenecarboxamidine (inhibitor); Thieno[2,3-B]Pyridine-2-Carboxamidine (inhibitor); Recombinant human pro-urokinase (inhibitor); N-(1-Adamantyl)-N'-(4-Guanidinobenzyl)Urea (inhibitor); (4-guanidino-benzyl)-carbamic acid benzyl ester (inhibitor); 1-[4-(2-oxo-2-phenylethyl)phenyl]guanidine (inhibitor); 4-methoxy-N'-(2-phenylacetyl)benzohydrazide (inhibitor); ATF-HI-8 (modulator); 1-guanidino-7-isoquinolinesulphonamide (inhibitor); CRA_8696 (inhibitor); 1-guanidino-N-phenyl-7-isoquinolinesulphonamide (inhibitor); (4-nitro-1H-pyrazol-1-yl)(o-tolyl)methanone (inhibitor); 4-iodobenzo[b]thiophene 2-carboxamidine (inhibitor); (4-nitro-1H-pyrazol-1-yl)(phenyl)methanone (inhibitor); 2-nas-phe(3-am)-4-(2-guanidinoethyl)piperidine (inhibitor); (4-bromo-1H-pyrazol-1-yl)(p-tolyl)methanone (inhibitor); Benzamidine (inhibitor); (3-nitro-1H-pyrazol-1-yl)(p-tolyl)methanone (inhibitor); 1-benzoyl-N-phenyl-1H-pyrazole-3-carboxamide (inhibitor); (3,4-dichlorophenyl)(1H-pyrazol-1-yl)methanone (inhibitor); 2-(2-Hydroxy-phenyl)-1H-indole-5-carboxamidine (inhibitor); Fucose (inhibitor)
